Organism: Danio rerio
Source: Alliance of Genome Resources disease annotations
Evidence codes: IEA electronic annotation

Associated genes (245):
- pmepa1: marker via orthology, IEA based on PMEPA1 (Hsa)
- anxa2b (annexin A2b): marker via orthology, IEA based on Anxa2 (Rno)
- aurka: marker via orthology, IEA based on AURKA (Hsa)
- nr3c1: marker via orthology, IEA based on NR3C1 (Hsa) | implicated via orthology, IEA based on NR3C1 (Hsa)
- ptgs2b: marker via orthology, IEA based on PTGS2 (Hsa); IEA based on Ptgs2 (Rno)
- egln2 (egl-9 family hypoxia inducible factor 2): implicated via orthology, IEA based on EGLN2 (Hsa)
- pgfb: marker via orthology, IEA based on PGF (Hsa)
- cyp1a: implicated via orthology, IEA based on CYP1A1 (Hsa) | marker via orthology, IEA based on CYP1A1 (Hsa), Cyp1a1 (Rno)
- hif1aa: marker via orthology, IEA based on HIF1A (Hsa)
- cdkn1bb: marker via orthology, IEA based on CDKN1B (Hsa)
- cad: marker via orthology, IEA based on Cad (Rno)
- ptenb: marker via orthology, IEA based on PTEN (Hsa), Pten (Rno); IEA based on PTEN (Hsa)
- cdh1: implicated via orthology, IEA based on CDH1 (Hsa)
- alox12: marker via orthology, IEA based on ALOX12 (Hsa)
- abcg2d: implicated via orthology, IEA based on ABCG2 (Hsa)
- vhl: implicated via orthology, IEA based on VHL (Hsa)
- tfr1a: marker via orthology, IEA based on TFRC (Hsa)
- bcl2a: marker via orthology, IEA based on BCL2 (Hsa) | implicated via orthology, IEA based on BCL2 (Hsa)
- birc5b (baculoviral IAP repeat containing 5b): marker via orthology, IEA based on BIRC5 (Hsa)
- crp4: marker via orthology, IEA based on CRP (Hsa)
- cd44b: marker via orthology, IEA based on CD44 (Hsa)
- plaua: marker via orthology, IEA based on PLAU (Hsa)
- ccne1: marker via orthology, IEA based on CCNE1 (Hsa)
- tfr1b: marker via orthology, IEA based on TFRC (Hsa)
- pdgfrb: implicated via orthology, IEA based on PDGFRB (Hsa)
- pbrm1l: implicated via orthology, IEA based on PBRM1 (Hsa)
- lepa: marker via orthology, IEA based on LEP (Hsa)
- zgc:64002: marker via orthology, IEA based on NNMT (Hsa)
- tfe3a: implicated via orthology, IEA based on TFE3 (Hsa)
- ptgs1: marker via orthology, IEA based on Ptgs1 (Rno)
- akt3a (AKT serine/threonine kinase 3a): implicated via orthology, IEA based on AKT3 (Hsa)
- ccnd1: implicated via orthology, IEA based on CCND1 (Hsa)
- tfe3b: implicated via orthology, IEA based on TFE3 (Hsa)
- hnf1ba: implicated via orthology, IEA based on HNF1B (Hsa)
- vwf: marker via orthology, IEA based on VWF (Hsa)
- mhc2dab: implicated via orthology, IEA based on HLA-DRB1 (Hsa)
- stat3: implicated via orthology, IEA based on STAT3 (Hsa) | marker via orthology, IEA based on STAT3 (Hsa)
- sfrp1b: marker via orthology, IEA based on SFRP1 (Hsa)
- myca: marker via orthology, IEA based on MYC (Hsa), Myc (Rno)
- tnfrsfa: marker via orthology, IEA based on TNFRSF10A (Hsa)
- kcnh1b: marker via orthology, IEA based on KCNH1 (Hsa)
- havcr2: implicated via orthology, IEA based on HAVCR2 (Hsa)
- kcnh1a: marker via orthology, IEA based on KCNH1 (Hsa)
- kdm6bb: marker via orthology, IEA based on KDM6B (Hsa)
- tnfrsf1a: marker via orthology, IEA based on TNFRSF1A (Hsa)
- timp4.1: marker via orthology, IEA based on TIMP4 (Hsa)
- thrb: implicated via orthology, IEA based on THRB (Hsa)
- bmp4: marker via orthology, IEA based on BMP4 (Hsa)
- si:dkey-30c15.12 (si:dkey-30c15.12): implicated via orthology, IEA based on CDH1 (Hsa)
- thrab: implicated via orthology, IEA based on THRA (Hsa)
- mapk1: implicated via orthology, IEA based on MAPK1 (Hsa)
- fas: implicated via orthology, IEA based on FAS (Hsa)
- vegfaa: marker via orthology, IEA based on VEGFA (Hsa)
- igf1rb: marker via orthology, IEA based on Igf1r (Rno)
- insrb: marker via orthology, IEA based on INSR (Hsa)
- ccnd3 (cyclin D3): marker via orthology, IEA based on CCND3 (Hsa)
- wif1 (wnt inhibitory factor 1): implicated via orthology, IEA based on WIF1 (Hsa)
- tnfrsf1b: marker via orthology, IEA based on TNFRSF1B (Hsa)
- kdm6a: marker via orthology, IEA based on KDM6A (Hsa)
- tlr9: marker via orthology, IEA based on TLR9 (Hsa)
- msh2: marker via orthology, IEA based on MSH2 (Hsa)
- gsr: marker via orthology, IEA based on GSR (Hsa)
- smarcc1a: marker via orthology, IEA based on SMARCC1 (Hsa)
- hnf1bb: implicated via orthology, IEA based on HNF1B (Hsa)
- fgfr1b (fibroblast growth factor receptor 1b): marker via orthology, IEA based on FGFR1 (Hsa)
- nf2a: implicated via orthology, IEA based on Nf2 (Mmu)
- hnf1a: implicated via orthology, IEA based on HNF1A (Hsa)
- tgfb1a: marker via orthology, IEA based on TGFB1 (Hsa) | implicated via orthology, IEA based on TGFB1 (Hsa)
- mlh1: marker via orthology, IEA based on MLH1 (Hsa)
- casp3b: marker via orthology, IEA based on CASP3 (Hsa)
- mmp2: marker via orthology, IEA based on MMP2 (Hsa)
- frs2a (fibroblast growth factor receptor substrate 2a): marker via orthology, IEA based on FRS2 (Hsa)
- sfrp1a (secreted frizzled-related protein 1a): marker via orthology, IEA based on SFRP1 (Hsa)
- bmp7b: marker via orthology, IEA based on BMP7 (Hsa)
- apcs: marker via orthology, IEA based on CRP (Hsa)
- cdk4: marker via orthology, IEA based on CDK4 (Hsa)
- apc (APC regulator of WNT signaling pathway): implicated via orthology, IEA based on APC (Hsa)
- psmb9a: implicated via orthology, IEA based on PSMB9 (Hsa)
- ca9: marker via orthology, IEA based on CA9 (Hsa) | implicated via orthology, IEA based on CA9 (Hsa)
- crp5: marker via orthology, IEA based on CRP (Hsa)
- kank1b: marker via orthology, IEA based on KANK1 (Hsa)
- smarcc1b: marker via orthology, IEA based on SMARCC1 (Hsa)
- thraa: implicated via orthology, IEA based on THRA (Hsa)
- akt3b: implicated via orthology, IEA based on AKT3 (Hsa)
- smad2: marker via orthology, IEA based on SMAD2 (Hsa)
- mhc2d8.45b1: implicated via orthology, IEA based on HLA-DRB1 (Hsa)
- pld2: marker via orthology, IEA based on PLD2 (Hsa)
- gstp1.2: marker via orthology, IEA based on GSTP1 (Hsa)
- pik3r1: marker via orthology, IEA based on PIK3R1 (Hsa)
- cdkn2: implicated via orthology, IEA based on CDKN2A (Hsa)
- wnt11: marker via orthology, IEA based on WNT11 (Hsa)
- mhc2dgb: implicated via orthology, IEA based on HLA-DRB1 (Hsa)
- hoxb13a: implicated via orthology, IEA based on HOXB13 (Hsa)
- pak1: marker via orthology, IEA based on PAK1 (Hsa)
- btg2: marker via orthology, IEA based on BTG2 (Hsa)
- erbb4b: marker via orthology, IEA based on ERBB4 (Hsa)
- c4b: implicated via orthology, IEA based on C4A (Hsa), C4B (Hsa)
- tert: marker via orthology, IEA based on TERT (Hsa)
- mgp: marker via orthology, IEA based on MGP (Hsa)
- xiap: marker via orthology, IEA based on XIAP (Hsa)
- egln1a: implicated via orthology, IEA based on EGLN1 (Hsa)
- badb: marker via orthology, IEA based on BAD (Hsa)
- egln3: implicated via orthology, IEA based on EGLN3 (Hsa)
- mycb: marker via orthology, IEA based on MYC (Hsa), Myc (Rno)
- fto (FTO alpha-ketoglutarate dependent dioxygenase): implicated via orthology, IEA based on FTO (Hsa)
- il4r.1: implicated via orthology, IEA based on IL4R (Hsa)
- gstp1.1: marker via orthology, IEA based on GSTP1 (Hsa)
- bcl2b (BCL2 apoptosis regulator b): implicated via orthology, IEA based on BCL2 (Hsa) | marker via orthology, IEA based on BCL2 (Hsa)
- abcb4: marker via orthology, IEA based on ABCB1 (Hsa) | implicated via orthology, IEA based on ABCB1 (Hsa)
- il1fma: implicated via orthology, IEA based on IL1RN (Hsa)
- fgfr1a: marker via orthology, IEA based on FGFR1 (Hsa)
- rnasel2: marker via orthology, IEA based on ANG (Hsa)
- adgrb1a: marker via orthology, IEA based on ADGRB1 (Hsa)
- tp73: implicated via orthology, IEA based on TP73 (Hsa)
- rnf139 (ring finger protein 139): implicated via orthology, IEA based on RNF139 (Hsa)
- erbb4a: marker via orthology, IEA based on ERBB4 (Hsa)
- psmb9b: implicated via orthology, IEA based on PSMB9 (Hsa)
- vegfc: marker via orthology, IEA based on VEGFC (Hsa)
- erbb2: marker via orthology, IEA based on ERBB2 (Hsa)
- ppat: marker via orthology, IEA based on Ppat (Rno)
- rela: marker via orthology, IEA based on RELA (Hsa)
- agtr2: marker via orthology, IEA based on AGTR2 (Hsa)
- epas1a: marker via orthology, IEA based on Epas1 (Rno)
- tsc2: implicated via orthology, IEA based on Tsc2 (Rno)
- cdk2: implicated via orthology, IEA based on CDK2 (Hsa)
- egln1b: implicated via orthology, IEA based on EGLN1 (Hsa)
- st14b: marker via orthology, IEA based on ST14 (Hsa)
- mtor: marker via orthology, IEA based on MTOR (Hsa)
- crp3: marker via orthology, IEA based on CRP (Hsa)
- hif1ab: marker via orthology, IEA based on HIF1A (Hsa)
- cav1 (caveolin 1): marker via orthology, IEA based on CAV1 (Hsa)
- anxa2a: marker via orthology, IEA based on Anxa2 (Rno)
- xrcc1: implicated via orthology, IEA based on XRCC1 (Hsa)
- fhit: marker via orthology, IEA based on FHIT (Hsa)
- nrp1b: marker via orthology, IEA based on NRP1 (Hsa)
- pfas: marker via orthology, IEA based on PFAS (Hsa)
- mmp9: marker via orthology, IEA based on MMP9 (Hsa)
- ghrh: implicated via orthology, IEA based on GHRH (Hsa)
- comta: implicated via orthology, IEA based on COMT (Hsa)
- vhll: implicated via orthology, IEA based on VHL (Hsa)
- mhc2dcb: implicated via orthology, IEA based on HLA-DRB1 (Hsa)
- fn1a: marker via orthology, IEA based on FN1 (Hsa)
- tymp: marker via orthology, IEA based on TYMP (Hsa)
- igfbp3: marker via orthology, IEA based on IGFBP3 (Hsa)
- amacr: marker via orthology, IEA based on AMACR (Hsa)
- si:ch73-383l1.1: marker via orthology, IEA based on ERBB4 (Hsa)
- angpt1: marker via orthology, IEA based on ANGPT1 (Hsa)
- mhc2dbb: implicated via orthology, IEA based on HLA-DRB1 (Hsa)
- bmp6 (bone morphogenetic protein 6): marker via orthology, IEA based on BMP6 (Hsa)
- igfbp7: marker via orthology, IEA based on Igfbp7 (Rno)
- ccnb1 (cyclin B1): marker via orthology, IEA based on CCNB1 (Hsa)
- adgrb1b: marker via orthology, IEA based on ADGRB1 (Hsa)
- bik: marker via orthology, IEA based on BIK (Hsa)
- kdm4c: implicated via orthology, IEA based on KDM4C (Hsa)
- flcn: implicated via orthology, IEA based on FLCN (Hsa), Flcn (Rno)
- ptgs2a: marker via orthology, IEA based on Ptgs2 (Rno); IEA based on PTGS2 (Hsa)
- lepb: marker via orthology, IEA based on LEP (Hsa)
- csf1rb: implicated via orthology, IEA based on CSF1R (Hsa)
- pgfa: marker via orthology, IEA based on PGF (Hsa)
- egfrb (epidermal growth factor receptor b (erythroblastic leukemia viral (v-erb-b) oncogene homolog, avian)): marker via orthology, IEA based on EGFR (Hsa)
- ptena (phosphatase and tensin homolog A): marker via orthology, IEA based on PTEN (Hsa), Pten (Rno); IEA based on PTEN (Hsa)
- wnt11f2: marker via orthology, IEA based on WNT11 (Hsa)
- arnt: implicated via orthology, IEA based on ARNT (Hsa)
- mthfr: implicated via orthology, IEA based on MTHFR (Hsa)
- abcg2a: implicated via orthology, IEA based on ABCG2 (Hsa)
- kras: marker via orthology, IEA based on KRAS (Hsa)
- rb1: marker via orthology, IEA based on RB1 (Hsa)
- cd28: implicated via orthology, IEA based on CTLA4 (Hsa)
- vegfab: marker via orthology, IEA based on VEGFA (Hsa)
- plaub: marker via orthology, IEA based on PLAU (Hsa)
- gstm.1: implicated via orthology, IEA based on GSTM1 (Hsa)
- pcna: marker via orthology, IEA based on PCNA (Hsa)
- st14a (ST14 transmembrane serine protease matriptase a): marker via orthology, IEA based on ST14 (Hsa)
- anxa1c: marker via orthology, IEA based on Anxa1 (Rno)
- bada: marker via orthology, IEA based on BAD (Hsa)
- pdgfra: marker via orthology, IEA based on PDGFRA (Hsa)
- bmp7a: marker via orthology, IEA based on BMP7 (Hsa)
- jun: marker via orthology, IEA based on JUN (Hsa)
- txnipa: implicated via orthology, IEA based on Txnip (Rno)
- tp53: marker via orthology, IEA based on TP53 (Hsa)
- lnpep: marker via orthology, IEA based on LNPEP (Hsa)
- smad4a: marker via orthology, IEA based on SMAD4 (Hsa)
- casp3a: marker via orthology, IEA based on CASP3 (Hsa)
- crp7: marker via orthology, IEA based on CRP (Hsa)
- epas1b: marker via orthology, IEA based on Epas1 (Rno)
- cd44a: marker via orthology, IEA based on CD44 (Hsa)
- sparc: marker via orthology, IEA based on SPARC (Hsa)
- kdm6ba: marker via orthology, IEA based on KDM6B (Hsa)
- met (MET proto-oncogene, receptor tyrosine kinase): implicated via orthology, IEA based on MET (Hsa)
- timp2b: marker via orthology, IEA based on TIMP2 (Hsa)
- rnasel3: marker via orthology, IEA based on ANG (Hsa)
- ctnnb1: marker via orthology, IEA based on CTNNB1 (Hsa)
- birc2: marker via orthology, IEA based on BIRC2 (Hsa); IEA based on BIRC3 (Hsa)
- kdm6al: marker via orthology, IEA based on KDM6A (Hsa)
- gstm.2 (glutathione S-transferase mu tandem duplicate 2): implicated via orthology, IEA based on GSTM1 (Hsa)
- fn1b: marker via orthology, IEA based on FN1 (Hsa)
- agtr1a: marker via orthology, IEA based on AGTR1 (Hsa)
- bsg: marker via orthology, IEA based on BSG (Hsa)
- jupb: implicated via orthology, IEA based on JUP (Hsa)
- anxa1a: marker via orthology, IEA based on Anxa1 (Rno)
- tnfb: implicated via orthology, IEA based on TNF (Hsa)
- akt1: marker via orthology, IEA based on AKT1 (Hsa)
- csf1ra: implicated via orthology, IEA based on CSF1R (Hsa)
- ctnna1: marker via orthology, IEA based on CTNNA1 (Hsa)
- im:7151449: marker via orthology, IEA based on CD46 (Hsa)
- jupa: implicated via orthology, IEA based on JUP (Hsa)
- slc49a4: implicated via orthology, IEA based on SLC49A4 (Hsa)
- cdkn1ba: marker via orthology, IEA based on CDKN1B (Hsa)
- timp2a: marker via orthology, IEA based on TIMP2 (Hsa)
- timp4.2: marker via orthology, IEA based on TIMP4 (Hsa)
- egfra: marker via orthology, IEA based on EGFR (Hsa)
- anxa1b: marker via orthology, IEA based on Anxa1 (Rno)
- birc5a: marker via orthology, IEA based on BIRC5 (Hsa)
- manf: implicated via orthology, IEA based on MANF (Hsa)
- crp6: marker via orthology, IEA based on CRP (Hsa)
- mmp30 (matrix metallopeptidase 30): implicated via orthology, IEA based on MMP3 (Hsa)
- dll4: marker via orthology, IEA based on DLL4 (Hsa)
- ctnnb2: marker via orthology, IEA based on CTNNB1 (Hsa)
- kank1a: marker via orthology, IEA based on KANK1 (Hsa)
- rassf1: implicated via orthology, IEA based on RASSF1 (Hsa)
- flt1: marker via orthology, IEA based on FLT1 (Hsa)
- tnfa: implicated via orthology, IEA based on TNF (Hsa)
- tgfb1b: implicated via orthology, IEA based on TGFB1 (Hsa) | marker via orthology, IEA based on TGFB1 (Hsa)
- pbrm1: implicated via orthology, IEA based on PBRM1 (Hsa)
- gstt1b: implicated via orthology, IEA based on GSTT1 (Hsa)
- smad4b: marker via orthology, IEA based on SMAD4 (Hsa)
- gstt1a: implicated via orthology, IEA based on GSTT1 (Hsa)
- nrp1a: marker via orthology, IEA based on NRP1 (Hsa)
- ogg1: marker via orthology, IEA based on Ogg1 (Rno) | implicated via orthology, IEA based on OGG1 (Hsa)
- timp4.3: marker via orthology, IEA based on TIMP4 (Hsa)
- bcl2l1: marker via orthology, IEA based on BCL2L1 (Hsa)
- agtr1b: marker via orthology, IEA based on AGTR1 (Hsa)
- nme2b.1: marker via orthology, IEA based on NME1 (Hsa)
- insra: marker via orthology, IEA based on INSR (Hsa)
- kita: implicated via orthology, IEA based on KIT (Hsa)
- kitb: implicated via orthology, IEA based on KIT (Hsa)
- comtb: implicated via orthology, IEA based on COMT (Hsa)
- skp2: marker via orthology, IEA based on SKP2 (Hsa)
- map2k1: implicated via orthology, IEA based on MAP2K1 (Hsa)
- fgf2: marker via orthology, IEA based on FGF2 (Hsa)
- frs2b (fibroblast growth factor receptor substrate 2b): marker via orthology, IEA based on FRS2 (Hsa)
- cdc14b: marker via orthology, IEA based on CDC14B (Hsa)
- havcr1 (hepatitis A virus cellular receptor 1): marker via orthology, IEA based on HAVCR1 (Hsa)
- anxa1d: marker via orthology, IEA based on Anxa1 (Rno)
- igf1ra: marker via orthology, IEA based on Igf1r (Rno)

Further genes annotated to more specific terms (43):
- srsf1a (serine and arginine rich splicing factor 1a)
- srsf6a (serine and arginine rich splicing factor 6a)
- eng (endoglin)
- smarcb1b (SWI/SNF related BAF chromatin remodeling complex subunit B1b)
- iscub (iron-sulfur cluster assembly enzyme b)
- atp5po (ATP synthase peripheral stalk subunit OSCP)
- cxcl12a (C-X-C motif chemokine ligand 12a)
- f2 (coagulation factor II, thrombin)
- pak4 (p21 protein (Cdc42/Rac)-activated kinase 4)
- gata2a (GATA binding protein 2a)
- pdgfbb (platelet derived growth factor subunit Bb)
- map3k8 (mitogen-activated protein kinase kinase kinase 8)
- setd2 (SET domain containing 2, histone lysine methyltransferase)
- baxa (BCL2 associated X, apoptosis regulator a)
- srsf2a (serine and arginine rich splicing factor 2a)
- srsf4 (serine and arginine rich splicing factor 4)
- baxb (BCL2 associated X, apoptosis regulator b)
- cxcr4b (C-X-C motif chemokine receptor 4b)
- srsf7b (serine and arginine rich splicing factor 7b)
- cxcl8b.3 (C-X-C motif chemokine ligand 8b, tandem duplicate 3)
- ackr3a (atypical chemokine receptor 3a)
- cxcl12b (C-X-C motif chemokine ligand 12b)
- pak6b (p21 protein (Cdc42/Rac)-activated kinase 6b)
- cxcr4a (C-X-C motif chemokine receptor 4a)
- ddr1 (discoidin domain receptor tyrosine kinase 1)
- srsf2b (serine and arginine rich splicing factor 2b)
- gata1a (GATA binding protein 1a)
- prcc (proline rich mitotic checkpoint control factor)
- kat8 (lysine acetyltransferase 8)
- ep300b (EP300 lysine acetyltransferase b)
- srsf6b (serine and arginine rich splicing factor 6b)
- ep300a (EP300 lysine acetyltransferase a)
- srsf7a (serine and arginine rich splicing factor 7a)
- gata2b (GATA binding protein 2b)
- ackr3b (atypical chemokine receptor 3b)
- gata1b (GATA binding protein 1b)
- smarcb1a (SWI/SNF related BAF chromatin remodeling complex subunit B1a)
- atp5pb (ATP synthase peripheral stalk-membrane subunit b)
- pdgfba (platelet derived growth factor subunit Ba)
- srsf1b (serine and arginine rich splicing factor 1b)
- iscua (iron-sulfur cluster assembly enzyme a)
- srsf5a (serine and arginine rich splicing factor 5a)
- srsf5b (serine and arginine rich splicing factor 5b)

Disease: renal cell carcinoma
A renal carcinoma that has material basis in the lining of the proximal convoluted renal tubule of the kidney.
Identifier: DOID:4450
Synonyms: adenocarcinoma of kidney; chromophil renal cell carcinoma; Grawitz tumor; hypernephroid carcinoma; hypernephroid carcinomas; hypernephroma
Parent terms: is a adenocarcinoma; is a renal carcinoma
Child terms with annotated genes: hereditary renal cell carcinoma (1); papillary renal cell carcinoma (4); clear cell renal cell carcinoma (55); chromophobe renal cell carcinoma (1)
